ZNF287 (zinc finger protein 287)
Homo sapiens, ChEA3 tissue library, endocrine glands

Content: genes co-expressed with the factor in samples of this tissue

Co-expressed genes (300):
ACTR8, AC006116.27, SLAIN1, TRAPPC9, OSTF1, EXD2, DAG1, TMEM87B, SMARCA2, ELAPOR2, EPSTI1, RERE, FLOT2, MAP7, TM9SF2, RTN1, EIF4E3, ENPP4, CD9, CTD-2514C3.1, DDO, MFSD6, FLNB, ATP9A, PEX5,
TMCO4, SF3A1, TEX2, YBX2, MSI2, AMIGO1, SHTN1, EFCAB14, ZMYND11, PCDHGA9, ACTR1B, CLSTN3, HSPA1L, ATP2C1, SLC12A4, TECPR2, TBCD, SACM1L, MAGEE1, ARF3, ACAD10, NUDT18, SEPTIN5, DDX60, RAB24,
PIGN, ZNF664, PRKCG, EPN3, ARHGEF3, PARD3B, TMEM221, CTD-2331H12.5, PSD4, DDX42, GOLGA2, FAAH2, MAP9, CLIP1, VAPB, CCSER2, TC2N, TJP2, ERMP1, BCL2L2, ARL6, ANXA7, CHMP3, SYK, PDLIM1,
DDR1, EXOC7, ZBTB4, HOOK1, DENND1C, NBR1, FAM114A2, SPRYD3, DNAH11, RP5-1022E24.6, NAP1L2, ARFGEF3, FYCO1, FOXL2, NOMO3, CYB561, DHRS7, PCDHGB2, AF186192.5, ZER1, SLC25A23, ZC3H7B, PHKA1, COPG2, ALG6,
GPAT2, MAPK13, PTPN23, ZNF33A, STAT6, SMARCAL1, PAFAH1B1, ZNF607, RBL2, NUCB1, ZNF41, GUCY1B1, KCNJ16, DCTN1, RP11-835E18.4, PCDHGB1, PCDHGB3, DUSP22, VPS39, SEC23B, FAM81B, PACS1, MYO5B, NCKIPSD, AC138645.2,
ALAD, ZNF704, SATB1, MAPK8IP1, TMED8, CREBL2, RAB5B, DMTN, KIF13B, B4GALNT3, ERLIN2, PCYOX1, PLCL1, NFE2L1, NINL, HERC3, MKS1, RAB11FIP3, MLLT6, KIAA0232, ERVFRD-1, FLOT1, ODAD4, CTNNA1, TOP2B,
DSTYK, CDS1, PCDHGB6, STRADA, HSFX1, MOGS, ABCA3, PRPF8, MYO1D, PEX19, ITPK1, ATP13A1, CEP63, GRIP1, DNM1L, NUDT4B, NUDT4P2, ENOX2, GSAP, IQCE, SARAF, CCDC121, ATP6V0A1, VPS26B, CSRP1,
ADPRH, GMPR2, LMBRD2, PI4KB, DYNLRB2, GNAZ, RNF217, PIGO, UTP14C, RP5-1028K7.3, ADGRL1, LYNX1, ZNF204P, SIK2, MYO5A, FAM8A1, FBXL17, TAOK2, DDRGK1, RAB17, RAB6D, DHX40, TNRC18, SPINT2, YPEL2,
CREB3L2, CLIC6, HIP1R, CBX7, WDTC1, EEIG1, EIF2AK1, VMO1, PBX1, MEGF8, TDRKH, LRRFIP1, RNF38, GLTPD2, SOWAHB, SNAP91, FCSK, CTDSP2, PCDHAC2, AC112229.1, LARP1, AGGF1, SCAF11, COBL, TMEM129,
ABHD10, DNAJB2, LAMB2, PHC1P1, THAP8, SUFU, PPM1L, FMO5, CPLANE2, TATDN2, GPD1L, SH3GLB1, ZNF735, MTARC2, FBLN1, PDGFB, ACTN4, KLHL32, ZNF229, RIBC2, VAMP4, CDIPT, RNF180, CLEC14A, PDCD6IP,
TTC22, PDE4A, BTBD8, COG6, BLTP2, ITPR2, GCNT1, CADM4, DCAF7, CDC42BPB, ARHGEF12, ADAM23, CTNNA2, PEX7, CCDC91, PAX1, PAIP2B, TINF2, NEXMIF, CDH1, OCRL, ARL1, THRA, TGOLN2, APPL1,
JADE2, N4BP3, UBA3, GATA3, CYB5R1, RAPGEF5, BSPRY, KANSL1L, ATRN, GIPC3, TEX261, HTATSF1, KIAA0319L, EHMT2, RBPMS2, GRID2IP, FOCAD, ZBTB39, OGFOD3, THAP11, PRKAR1A, FOXJ2, PVALB, CRB3, PAGR1
